Organism: Xenopus laevis
Source: Alliance of Genome Resources disease annotations
Evidence codes: IEA electronic annotation

Associated genes (1):
- ap4m1.S (adaptor related protein complex 4 subunit mu 1 S homeolog): implicated via orthology, IEA based on AP4M1 (Hsa)

Disease: hereditary spastic paraplegia 50
A hereditary spastic paraplegia that has material basis in mutation in the AP4M1 gene on chromosome 7q22.1.
Identifier: DOID:0110802
Synonyms: adaptor protein complex 4 deficiency; AP-4-associated hereditary spastic paraplegia; AP-4 deficiency syndrome; autosomal recessive spastic paraplegia 50; SPG50
Parent terms: is a autosomal recessive disease; is a spastic quadriplegic cerebral palsy; is a hereditary spastic paraplegia
